# Agammaglobulinemia, non-Bruton type

Organism: Homo sapiens
Source: Enrichr library DisGeNET
Set type: genes associated with a disease
Resource: https://www.disgenet.org

Genes (9):
- BLNK (B cell linker)
- TCF3 (transcription factor 3)
- IGHM (immunoglobulin heavy constant mu)
- BTK (Bruton tyrosine kinase)
- IGLL1 (immunoglobulin lambda like polypeptide 1)
- PIK3R1 (phosphoinositide-3-kinase regulatory subunit 1)
- CD79B (CD79b molecule)
- CD79A (CD79a molecule)
- LRRC8A (leucine rich repeat containing 8 VRAC subunit A)
